microRNA set: Hypertrophy
Species: Mus musculus
Database: miEAA, miRWalk Diseases mature

microRNAs (8):
mmu-miR-216a-5p, mmu-miR-217-5p, mmu-miR-21a-5p, mmu-miR-133a-3p, mmu-miR-1a-3p, mmu-miR-208a-3p, mmu-miR-206-3p, mmu-miR-199b-3p
